# positive regulation of macrophage migration

Organism: Canis lupus familiaris
Source: Gene Ontology annotations
Aspect: biological process
Evidence codes: IEA electronic annotation

Any process that activates or increases the frequency, rate or extent of macrophage migration.

Genes annotated directly (2):
- CSF1 (colony stimulating factor 1): involved in, IEA
- MMP14 (matrix metallopeptidase 14): involved in, IEA

Further genes annotated to more specific terms (10):
A0A8I3Q4R3, AKIRIN1, C3AR1, C5AR1, CMKLR1, CXCL17, MSTN, RARRES2, TREM2, TRPV4

Identifier: GO:1905523
Synonyms: up regulation of macrophage migration; up-regulation of macrophage migration; upregulation of macrophage migration
Parent terms: is a positive regulation of mononuclear cell migration; is a regulation of macrophage migration
Regulates: positively regulates macrophage migration
Child terms with annotated genes: positive regulation of macrophage chemotaxis (10); positive regulation of microglial cell migration (2)
